detection of light stimulus
Homo sapiens, Harmonizome dataset GO Biological Process Annotations 2015

The series of events in which a light stimulus (in the form of photons) is received and converted into a molecular signal. (Gene Ontology, GO_0009583)

Link: http://amigo.geneontology.org/amigo/term/GO:0009583
Set type: biological process

Genes (117):
- RP1 (RP1 axonemal microtubule associated)
- PDE6G (phosphodiesterase 6G)
- LRAT (lecithin retinol acyltransferase)
- RDH11 (retinol dehydrogenase 11)
- APOA1 (apolipoprotein A1)
- RHO (rhodopsin)
- GUCY2D (guanylate cyclase 2D, retinal)
- SDC2 (syndecan 2)
- NAPEPLD (N-acyl phosphatidylethanolamine phospholipase D)
- RGR (retinal G protein coupled receptor)
- APOA2 (apolipoprotein A2)
- GNAT1 (G protein subunit alpha transducin 1)
- STRA6 (signaling receptor and transporter of retinol STRA6)
- GPC4 (glypican 4)
- RDH12 (retinol dehydrogenase 12)
- RLBP1 (retinaldehyde binding protein 1)
- CACNA1F (calcium voltage-gated channel subunit alpha1 F)
- GPC5 (glypican 5)
- GUCY2F (guanylate cyclase 2F, retinal)
- CNGA2 (cyclic nucleotide gated channel subunit alpha 2)
- AKR1B10 (aldo-keto reductase family 1 member B10)
- NMT1 (N-myristoyltransferase 1)
- GNGT2 (G protein subunit gamma transducin 2)
- PPEF1 (protein phosphatase with EF-hand domain 1)
- GPC6 (glypican 6)
- RDH10 (retinol dehydrogenase 10)
- PLB1 (phospholipase B1)
- AKR1C1 (aldo-keto reductase family 1 member C1)
- CACNA2D4 (calcium voltage-gated channel auxiliary subunit alpha2delta 4)
- SDR16C5 (short chain dehydrogenase/reductase family 16C member 5)
- OPN1SW (opsin 1, short wave sensitive)
- RBP2 (retinol binding protein 2)
- GPC3 (glypican 3)
- BCO1 (beta-carotene oxygenase 1)
- CNGB1 (cyclic nucleotide gated channel subunit beta 1)
- LDLR (low density lipoprotein receptor)
- METAP2 (methionyl aminopeptidase 2)
- GPC2 (glypican 2)
- CABP4 (calcium binding protein 4)
- TULP1 (TUB like protein 1)
- PDE6A (phosphodiesterase 6A)
- PDC (phosducin)
- FNTA (farnesyltransferase, CAAX box, subunit alpha)
- RGS9 (regulator of G protein signaling 9)
- BEST1 (bestrophin 1)
- GRM6 (glutamate metabotropic receptor 6)
- RBP3 (retinol binding protein 3)
- APOB (apolipoprotein B)
- RBP1 (retinol binding protein 1)
- BCO2 (beta-carotene oxygenase 2)
- APOC2 (apolipoprotein C2)
- PDE6C (phosphodiesterase 6C)
- NMT2 (N-myristoyltransferase 2)
- HSPG2 (heparan sulfate proteoglycan 2)
- GPC1 (glypican 1)
- CNGA4 (cyclic nucleotide gated channel subunit alpha 4)
- CDS1 (CDP-diacylglycerol synthase 1)
- SDC1 (syndecan 1)
- LRP2 (LDL receptor related protein 2)
- RDH8 (retinol dehydrogenase 8)
- LRP1 (LDL receptor related protein 1)
- CNGB3 (cyclic nucleotide gated channel subunit beta 3)
- ABCA4 (ATP binding cassette subfamily A member 4)
- ELOVL4 (ELOVL fatty acid elongase 4)
- GJA10 (gap junction protein alpha 10)
- SAG (S-antigen visual arrestin)
- GUCA1C (guanylate cyclase activator 1C)
- RPE65 (retinoid isomerohydrolase RPE65)
- OPN3 (opsin 3)
- NR2E3 (nuclear receptor subfamily 2 group E member 3)
- GNAT3 (G protein subunit alpha transducin 3)
- GNAT2 (G protein subunit alpha transducin 2)
- AKR1C3 (aldo-keto reductase family 1 member C3)
- PDE6B (phosphodiesterase 6B)
- TRPC3 (transient receptor potential cation channel subfamily C member 3)
- RGS9BP (regulator of G protein signaling 9 binding protein)
- PNLIP (pancreatic lipase)
- EYS (EGF-like photoreceptor maintenance factor)
- GNGT1 (G protein subunit gamma transducin 1)
- RBP4 (retinol binding protein 4)
- AKR1C4 (aldo-keto reductase family 1 member C4)
- GRK1 (G protein-coupled receptor kinase 1)
- LPL (lipoprotein lipase)
- SDC4 (syndecan 4)
- PRKCQ (protein kinase C theta)
- LRP8 (LDL receptor related protein 8)
- RRH (retinal pigment epithelium-derived rhodopsin homolog)
- PLEKHB1 (pleckstrin homology domain containing B1)
- OPN5 (opsin 5)
- SDC3 (syndecan 3)
- PRKCA (protein kinase C alpha)
- GUCA1A (guanylate cyclase activator 1A)
- UNC119 (unc-119 lipid binding chaperone)
- RDH5 (retinol dehydrogenase 5)
- ARRB1 (arrestin beta 1)
- FECH (ferrochelatase)
- GNB5 (G protein subunit beta 5)
- CLPS (colipase)
- GUCA1B (guanylate cyclase activator 1B)
- TUB (TUB bipartite transcription factor)
- GNB1 (G protein subunit beta 1)
- SLC24A1 (solute carrier family 24 member 1)
- RCVRN (recoverin)
- ASIC2 (acid sensing ion channel subunit 2)
- APOC3 (apolipoprotein C3)
- OPN4 (opsin 4)
- AIPL1 (AIP like 1 HSP90 co-chaperone)
- AGRN (agrin)
- METAP1 (methionyl aminopeptidase 1)
- DHRS3 (dehydrogenase/reductase 3)
- PITPNM1 (phosphatidylinositol transfer protein membrane associated 1)
- APOE (apolipoprotein E)
- CNGA1 (cyclic nucleotide gated channel subunit alpha 1)
- TTR (transthyretin)
- CNGA3 (cyclic nucleotide gated channel subunit alpha 3)
- CACNB4 (calcium voltage-gated channel auxiliary subunit beta 4)
- ATP8A2 (ATPase phospholipid transporting 8A2)
